# dermoid cyst of ovary

Organism: Danio rerio
Source: Alliance of Genome Resources disease annotations
Evidence codes: IEA electronic annotation

A dermoid cyst that is located in the ovary.

Associated genes (3):
- foxo3a (forkhead box O3A): implicated via orthology, IEA based on Foxo3 (Mmu)
- foxo3b (forkhead box O3b): implicated via orthology, IEA based on Foxo3 (Mmu)
- smad2 (SMAD family member 2): implicated via orthology, IEA based on SMAD2 (Hsa)

Identifier: DOID:5117
Synonyms: dermoid cyst; ovarian dermoid cyst; ovarian teratoma
Parent terms: is a ovarian benign neoplasm; is a dermoid cyst
